Organism: Homo sapiens
Source: Gene Ontology annotations
Aspect: biological process
Evidence codes: IGI genetic interaction; IMP mutant phenotype; ISS sequence or structural similarity

Genes annotated directly (10):
- ABCA2 (ATP binding cassette subfamily A member 2): acts upstream of, IGI with UniProtKB:P56818 (occurs in neuron) PMID:20704561; IMP PMID:22086926
- AGER (advanced glycosylation end-product specific receptor): involved in, IGI with APP (occurs in cerebral cortex; has input BACE1; occurs in hippocampal formation; has input BACE1) PMID:22406537
- APP: involved in, IGI with AGER (occurs in cerebral cortex; occurs in hippocampal formation) PMID:22406537
- EFNA1 (ephrin A1): involved in, IGI with EPHA4 PMID:24217950
- EFNA3 (ephrin A3): involved in, IGI with EPHA4 PMID:24217950
- EPHA4 (EPH receptor A4): involved in, IGI with EFNA1, EFNA3 PMID:24217950
- LYN (LYN proto-oncogene, Src family tyrosine kinase): involved in, IMP PMID:24217950
- PICALM (phosphatidylinositol binding clathrin assembly protein): involved in, ISS
- RANBP9 (RAN binding protein 9): acts upstream of, ISS (occurs in hippocampal neuron)
- ROCK2 (Rho associated coiled-coil containing protein kinase 2): involved in, IMP (has input APP; has output APP; occurs in cerebral cortex neuron; part of amyloid-beta formation; occurs in dentate gyrus molecular layer) PMID:24305806

Further genes annotated to more specific terms (17):
- CSNK1E (casein kinase 1 epsilon)
- LRRTM3 (leucine rich repeat transmembrane neuronal 3)
- GSK3A (glycogen synthase kinase 3 alpha)
- SP1 (Sp1 transcription factor)
- IFNGR1 (interferon gamma receptor 1)
- CHRNA7 (cholinergic receptor nicotinic alpha 7 subunit)
- RELA (RELA proto-oncogene, NF-kB subunit)
- RECK (reversion inducing cysteine rich protein with kazal motifs)
- APOE (apolipoprotein E)
- ABCG1 (ATP binding cassette subfamily G member 1)
- CASP3 (caspase 3)
- SLC2A13 (solute carrier family 2 member 13)
- GSAP (gamma-secretase activating protein)
- TNF (tumor necrosis factor)
- MIR206 (microRNA 206)
- CLU (clusterin)
- IFNG (interferon gamma)

GO term: positive regulation of amyloid precursor protein catabolic process
Any process that activates or increases the frequency, rate or extent of amyloid precursor protein catabolic process.
Identifier: GO:1902993
Synonyms: positive regulation of amyloid precursor protein breakdown; positive regulation of amyloid precursor protein catabolism; positive regulation of amyloid precursor protein degradation; positive regulation of APP catabolic process; positive regulation of APP catabolism; up regulation of amyloid precursor protein breakdown
Parent terms: is a positive regulation of protein metabolic process; is a regulation of amyloid precursor protein catabolic process
Regulates: positively regulates amyloid precursor protein catabolic process
Child terms with annotated genes: positive regulation of amyloid-beta formation (22)
